Organism: Homo sapiens
Source: miEAA, miRPathDB GO Molecular function mature

microRNAs (7):
hsa-miR-100-5p, hsa-miR-1296-5p, hsa-miR-3173-5p, hsa-miR-4641, hsa-miR-615-3p, hsa-miR-6799-3p, hsa-miR-7158-3p

microRNA set: sequence-specific single stranded DNA binding
